Liver_Semeus08_21genes
Homo sapiens, GeneSigDB

Table 4. Gene expression profiling in HepG2 cells incubated with or without etoposide (e  50 μM) for 16 hours before RNA extraction  reverse-transcription and cDNA hybridization under normoxic (N) or hypoxic (H) conditions after 50 nM HIF-1α siRNA or non-targeting siRNA transfection for 24 hours. Each value is the average of three ratio values calculated from three independent experiments.

Tissue: Liver
Study organism: Human
Platform: Custom Oligo Array
Source paper: PMID 18366759, Table41

Genes (16):
- AKT2 (AKT serine/threonine kinase 2)
- BAK1 (BCL2 antagonist/killer 1)
- BAX (BCL2 associated X, apoptosis regulator)
- BIRC2 (baculoviral IAP repeat containing 2)
- BIRC3 (baculoviral IAP repeat containing 3)
- CDKN1A (cyclin dependent kinase inhibitor 1A)
- CLK1 (CDC like kinase 1)
- E2F5 (E2F transcription factor 5)
- GPX1 (glutathione peroxidase 1)
- IGFBP2 (insulin like growth factor binding protein 2)
- JUN (Jun proto-oncogene, AP-1 transcription factor subunit)
- MAP2K1 (mitogen-activated protein kinase kinase 1)
- MCL1 (MCL1 apoptosis regulator, BCL2 family member)
- MDM2 (MDM2 proto-oncogene)
- PCNA (proliferating cell nuclear antigen)
- TANK (TRAF family member associated NFKB activator)
